Organism: Homo sapiens
Source: Enrichr library GeneSigDB
Set type: gene signatures transcribed from tables of published papers
Resource: https://pubmed.ncbi.nlm.nih.gov/22110038/

Genes (44):
- BX072579.1
- ZNF701 (zinc finger protein 701)
- ICOSLG (inducible T cell costimulator ligand)
- LHFPL2 (LHFPL tetraspan subfamily member 2)
- NPAP1 (nuclear pore associated protein 1)
- AC231380.11
- TSC22D1 (TSC22 domain family member 1)
- ALMS1 (ALMS1 centrosome and basal body associated protein)
- ZNF44 (zinc finger protein 44)
- PRPH2 (peripherin 2)
- RP11-738E22.2
- OR7E24 (olfactory receptor family 7 subfamily E member 24)
- DOCK1 (dedicator of cytokinesis 1)
- G6PC2 (glucose-6-phosphatase catalytic subunit 2)
- TAS2R4 (taste 2 receptor member 4)
- TMT1A (thiol methyltransferase 1A)
- RAB32 (RAB32, member RAS oncogene family)
- ZNF665 (zinc finger protein 665)
- RP11-518D3.3
- AMOTL2 (angiomotin like 2)
- AC091812.2
- RGSL1 (regulator of G protein signaling like 1)
- KCNJ3 (potassium inwardly rectifying channel subfamily J member 3)
- ADAP2 (ArfGAP with dual PH domains 2)
- TJP1 (tight junction protein 1)
- GRM6 (glutamate metabotropic receptor 6)
- ITM2B (integral membrane protein 2B)
- COL8A2 (collagen type VIII alpha 2 chain)
- ITGB5 (integrin subunit beta 5)
- CERS6 (ceramide synthase 6)
- UBR2 (ubiquitin protein ligase E3 component n-recognin 2)
- CTBP2 (C-terminal binding protein 2)
- TLE1 (TLE family member 1, transcriptional corepressor)
- RP5-1092A11.4
- NENF (neudesin neurotrophic factor)
- CDKN2B-AS1 (CDKN2B and CDKN2A antisense cis and trans regulatory RNA 1)
- RUNX1T1 (RUNX1 partner transcriptional co-repressor 1)
- CHFR (checkpoint with forkhead and ring finger domains)
- LAPTM4B (lysosomal protein transmembrane 4 beta)
- MAGEB3 (MAGE family member B3)
- CTD-2341D24.1
- FZD4 (frizzled class receptor 4)
- SEMA5A (semaphorin 5A)
- BMP6 (bone morphogenetic protein 6)

Set: 18400362-Figure1b
Study: PMID:18400362
